antigen processing and presentation following phagocytosis
Rattus norvegicus, Gene Ontology annotations

Antigen processing and presentation which is initiated by uptake of antigen via phagocytosis.

Identifier: GO:0002747
Parent terms: is a antigen processing and presentation
Aspect: biological process
Evidence codes: IEA electronic annotation; ISO sequence orthology; ISS sequence or structural similarity

Genes annotated directly (1):
- Arl8b (ARF like GTPase 8B): involved in, ISS; IEA; ISO
